# ATP6V0E1

Organism: Homo sapiens
Source: Harmonizome dataset Pathway Commons Protein-Protein Interactions
Set type: interacting protein
Association: protein-protein associations from low-throughput or high-throughput protein-protein interaction data
Measurement: association by data aggregation

ATPase, H+ transporting, lysosomal 9kDa, V0 subunit e1. This gene encodes a component of vacuolar ATPase (V-ATPase), a multisubunit enzyme that mediates acidification of eukaryotic intracellular organelles. V-ATPase dependent organelle acidification is necessary for such intracellular processes as protein sorting, zymogen activation, receptor-mediated endocytosis, and synaptic vesicle proton gradient generation. V-ATPase is composed of a cytosolic V1 domain and a transmembrane V0 domain. The V1 domain consists of three A and three B subunits, two G subunits plus the C, D, E, F, and H subunits. The V1 domain contains the ATP catalytic site. The V0 domain consists of five different subunits: a, c, c', c", and d. Additional isoforms of many of the V1 and V0 subunit proteins are encoded by multiple genes or alternatively spliced transcript variants. This encoded protein is possibly part of the V0 subunit. Since two nontranscribed pseudogenes have been found in dog, it is possible that the localization to chromosome 2 for this gene by radiation hybrid mapping is representing a pseudogene. Genomic mapping puts the chromosomal location on 5q35.3. [provided by RefSeq, Jul 2008] (NCBI Entrez Gene Database, 8992)

Genes (1):
- ATP6V1E1 (ATPase H+ transporting V1 subunit E1)

Link: http://www.ncbi.nlm.nih.gov/gene/8992
